microRNA set: cellular hypotonic response
Species: Homo sapiens
Database: miEAA, miRPathDB GO Biological process mature

microRNAs (2):
- hsa-miR-200c-3p
- hsa-miR-378a-3p
